Organism: Homo sapiens
Source: Harmonizome dataset DisGeNET Gene-Disease Associations
Set type: disease
Association: gene-disease associations curated from genetic association studies
Measurement: genetic association by data aggregation from genome-wide association and other genetic association studies

Genes (74):
- CEP41 (centrosomal protein 41)
- KIAA0753 (KIAA0753)
- HYLS1 (HYLS1 centriolar and ciliogenesis associated)
- KIF7 (kinesin family member 7)
- GP1BB (glycoprotein Ib platelet subunit beta)
- SEMA3E (semaphorin 3E)
- AHI1 (Abelson helper integration site 1)
- SHH (sonic hedgehog signaling molecule)
- DYNC2LI1 (dynein cytoplasmic 2 light intermediate chain 1)
- RAI1 (retinoic acid induced 1)
- PIBF1 (progesterone immunomodulatory binding factor 1)
- GJB6 (gap junction protein beta 6)
- BLM (BLM RecQ like helicase)
- ZIC3 (Zic family zinc finger 3)
- TMEM231 (transmembrane protein 231)
- MKS1 (MKS transition zone complex subunit 1)
- ARVCF (ARVCF delta catenin family member)
- RBM10 (RNA binding motif protein 10)
- GLI1 (GLI family zinc finger 1)
- KIAA0586 (KIAA0586)
- RPGRIP1L (RPGRIP1 like)
- TMEM216 (transmembrane protein 216)
- CEP104 (centrosomal protein 104)
- TBX1 (T-box transcription factor 1)
- CHD7 (chromodomain helicase DNA binding protein 7)
- NPHP1 (nephrocystin 1)
- PNPLA6 (patatin like domain 6, lysophospholipase)
- FLI1 (Fli-1 proto-oncogene, ETS transcription factor)
- RREB1 (ras responsive element binding protein 1)
- UFD1 (ubiquitin recognition factor in ER associated degradation 1)
- ACOX1 (acyl-CoA oxidase 1)
- FLII (FLII actin remodeling protein)
- SH2B1 (SH2B adaptor protein 1)
- INPP5E (inositol polyphosphate-5-phosphatase E)
- PDE6D (phosphodiesterase 6D)
- B9D1 (B9 domain containing 1)
- ARL3 (ARF like GTPase 3)
- PIK3CA (phosphatidylinositol-4,5-bisphosphate 3-kinase catalytic subunit alpha)
- DEAF1 (DEAF1 transcription factor)
- CC2D2A (coiled-coil and C2 domain containing 2A)
- CEP290 (centrosomal protein 290)
- TCTN3 (tectonic family member 3)
- COMT (catechol-O-methyltransferase)
- CCDC22 (CCC complex scaffolding subunit CCDC22)
- ARMC9 (armadillo repeat containing 9)
- LMBR1 (limb development membrane protein 1)
- TMEM67 (transmembrane protein 67)
- TMEM138 (transmembrane protein 138)
- PTEN (phosphatase and tensin homolog)
- CEP120 (centrosomal protein 120)
- EBP (EBP cholestenol delta-isomerase)
- EFNB1 (ephrin B1)
- ABCA12 (ATP binding cassette subfamily A member 12)
- TCTN1 (tectonic family member 1)
- TCTN2 (tectonic family member 2)
- ZNF423 (zinc finger protein 423)
- FANCB (FA complementation group B)
- CD96 (CD96 molecule)
- KATNIP (katanin interacting protein)
- IQSEC2 (IQ motif and Sec7 domain ArfGEF 2)
- SEC24C (SEC24 homolog C, COPII component)
- FAM149B1 (family with sequence similarity 149 member B1)
- WASHC5 (WASH complex subunit 5)
- CSPP1 (centrosome and spindle pole associated protein 1)
- CPLANE1 (ciliogenesis and planar polarity effector complex subunit 1)
- OFD1 (OFD1 centriole and centriolar satellite protein)
- BHLHA9 (basic helix-loop-helix family member a9)
- JMJD1C (jumonji domain containing 1C)
- ARL13B (ARF like GTPase 13B)
- TMEM237 (transmembrane protein 237)
- HIRA (histone cell cycle regulator)
- EVC2 (EvC ciliary complex subunit 2)
- EVC (EvC ciliary complex subunit 1)
- PORCN (porcupine O-acyltransferase)

Set: Hand Polydactyly
A kind of polydactyly characterized by the presence of a supernumerary finger or fingers. (Human Phenotype Ontology, HP_0001161)
Link: https://www.disgenet.org/browser/0/1/0/C0158733
